# DOF6 (AT3G45610)

Organism: Arabidopsis thaliana
Source: AGRIS AtRegNet

Confirmed direct targets, PMID 25533953 (1):
PHB
